Organism: Homo sapiens
Source: Enrichr library Elsevier Pathway Collection
Set type: genes taking part in a curated pathway
Resource: http://www.transgene.ru/disease-pathways/

Genes (57):
MYD88, CUL3, RAC1, PTMA, MAP3K1, IL1R1, SLC7A11, CREBBP, TNF, ADORA2B, TRAF2, MAPK14, TRAF6, CFTR, TLR2, MAP3K7, VEGFA, PLCB1, GNAQ, MAP3K14, SOS1, GSR, SMPD2, MAP2K4, KDR,
GNAS, TIRAP, KEAP1, PLCG1, P2RY2, MAPK10, CREB1, ADRB2, ITGB2, ITGAL, GCLC, SHC1, AGTR1, MAPK8, ITPR1, GCLM, SMPD1, NFKBIA, GSS, TST, ICAM1, TNFRSF1B, SOD1, MAP2K3, AGT,
IL1B, IRAK1, GRB2, IRAK4, NFE2L2, RBX1, CXCL8

Set: CFTR Facilitates Oxidative Stress in Airway Epithelium in CF
